Organism: Homo sapiens
Source: Enrichr library Rare Diseases AutoRIF ARCHS4 Predictions
Set type: genes associated with a disease
Resource: https://amp.pharm.mssm.edu/geneshot/

Genes (200):
APOF, RP11-404G16.2, LDHD, F2, ABCC2, ITIH2, TMT1A, HLF, CFHR3, AMBP, F11, ABCC6, CFHR5, C8A, PCK2, SERPINA7, ACADSB, ACAA1, MST1P2, SLC22A7, AKR1C4, F13B, NR1I2, ERBB3, F9,
C6, HP, HSD17B6, HRG, POR, HPX, RGN, ABCB11, CPN1, ANG, FGA, GYS2, HNF4A, SLC39A14, F7, APOM, PON1, TM4SF5, G6PC1, C9, FMO5, GCKR, SERPINF2, OTC, CYP2C9,
UGT2B27P, HGFAC, ADH4, SERPINA3, ASGR1, A1CF, MST1, ORM1, CFHR4, GLUD1, HAO2, GPC3, C4B_2, ITIH1, RP11-903H12.5, SERPIND1, BHMT2, ABCB4, SLCO1B1, HPD, GLYCTK, APOC3, ADH6, UGT2B10, CYP4A11,
AGXT, HGD, NR1H4, UGT2B4, C2orf72, ACSS3, COL27A1, SEMA4G, SLC25A47, TFR2, FGB, FGL1, APOA2, EPHX1, SERPINA1, GBP7, HAO1, CP, EHHADH, CYP2C8, CFHR1, PCYT2, HPN, ANGPTL3, MAT1A,
AHSG, MTND4P20, CFH, CPB2, MBL2, SLC13A5, RAB17, AGFG2, SERPINC1, C4BPA, APCS, UGT2B7, RP4-608O15.3, BPIFB2, ARG1, APOC1, FTCD, C3, ALB, RBP4, APOH, ATRN, SLC38A3, CFI, AFM,
SELENOP, ACSM2A, CFB, CFHR2, SLC2A2, ASL, ACSM2B, ADH1A, GJB1, SAA4, ENTPD5, VTN, PC, RP5-966M1.6, ASGR2, HNMT, CYP2E1, APOB, HPR, MLXIPL, AGT, ABCG5, ALDH1L1, PRODH2, ALDH4A1,
SERPINA11, ITIH3, ABCG8, PAH, ITIH4, TDO2, TF, AOX1, INHBC, ACSM5, FMO3, SEC16B, APOC2, CYP2D6, SMLR1, UROC1, ADGRG6, SLC22A1, CYP4A22, MAOB, FGG, APOC4-APOC2, PIPOX, ACOX2, C8B,
PCSK6, IGFBP1, PLGLB2, UGT1A4, FABP1, CES1, PROC, F5, KNG1, SLC17A2, APOA5, CYP8B1, C4B, HYAL1, C3P1, DPYS, ORM2, PGLYRP2, SERPINA5, SERPINF1, PLG, SERPINA4, A2M, C4A, BAAT

Set: 3 Methylcrotonyl-CoA carboxylase 1 deficiency
